Gene list: WP_GABA_AND_GLUTAMATE_SIGNALLING_IN_EPILEPTOGENESIS
Species: Homo sapiens
Database: MSigDB 2026.2.Hs, WikiPathways
Description: GABA and glutamate signalling in epileptogenesis
Exact source: WP5600

Members (123):
- LHFPL4 (LHFPL tetraspan subfamily member 4)
- ORAI1 (ORAI calcium release-activated calcium modulator 1)
- PICK1 (protein interacting with PRKCA 1)
- GABRE (gamma-aminobutyric acid type A receptor subunit epsilon)
- FRMPD3 (FERM and PDZ domain containing 3)
- SLC12A5 (solute carrier family 12 member 5)
- CPEB3 (cytoplasmic polyadenylation element binding protein 3)
- EFNB2 (ephrin B2)
- ARHGEF9 (Cdc42 guanine nucleotide exchange factor 9)
- GABRD (gamma-aminobutyric acid type A receptor subunit delta)
- GRIN3A (glutamate ionotropic receptor NMDA type subunit 3A)
- SYVN1 (synoviolin 1)
- GRIN2D (glutamate ionotropic receptor NMDA type subunit 2D)
- GABRA5 (gamma-aminobutyric acid type A receptor subunit alpha5)
- GABRG3 (gamma-aminobutyric acid type A receptor subunit gamma3)
- MAP2K1 (mitogen-activated protein kinase kinase 1)
- STAT1 (signal transducer and activator of transcription 1)
- HDAC1 (histone deacetylase 1)
- AP2B1 (adaptor related protein complex 2 subunit beta 1)
- GRM4 (glutamate metabotropic receptor 4)
- SNX27 (sorting nexin 27)
- SLC6A6 (solute carrier family 6 member 6)
- SRC (SRC proto-oncogene, non-receptor tyrosine kinase)
- PLCB1 (phospholipase C beta 1)
- GRIN2B (glutamate ionotropic receptor NMDA type subunit 2B)
- NR4A1 (nuclear receptor subfamily 4 group A member 1)
- GRM2 (glutamate metabotropic receptor 2)
- NRG1 (neuregulin 1)
- GRIA1 (glutamate ionotropic receptor AMPA type subunit 1)
- MAPK3 (mitogen-activated protein kinase 3)
- C1QL3 (complement C1q like 3)
- GABRR2 (gamma-aminobutyric acid type A receptor subunit rho2)
- GABRB1 (gamma-aminobutyric acid type A receptor subunit beta1)
- CDH2 (cadherin 2)
- GABRR1 (gamma-aminobutyric acid type A receptor subunit rho1)
- SLC7A11 (solute carrier family 7 member 11)
- GRIK5 (glutamate ionotropic receptor kainate type subunit 5)
- GRM1 (glutamate metabotropic receptor 1)
- STAT3 (signal transducer and activator of transcription 3)
- GRIK1 (glutamate ionotropic receptor kainate type subunit 1)
- SLC32A1 (solute carrier family 32 member 1)
- GABRA2 (gamma-aminobutyric acid type A receptor subunit alpha2)
- ARC (activity regulated cytoskeleton associated protein)
- GNA11 (G protein subunit alpha 11)
- SLC1A1 (solute carrier family 1 member 1)
- GABRA3 (gamma-aminobutyric acid type A receptor subunit alpha3)
- GABRG1 (gamma-aminobutyric acid type A receptor subunit gamma1)
- SLC1A3 (solute carrier family 1 member 3)
- CABIN1 (calcineurin binding protein 1)
- SLC1A7 (solute carrier family 1 member 7)
- GRIP1 (glutamate receptor interacting protein 1)
- MAP1LC3B (microtubule associated protein 1 light chain 3 beta)
- SLC6A1 (solute carrier family 6 member 1)
- NETO2 (neuropilin and tolloid like 2)
- GRIA4 (glutamate ionotropic receptor AMPA type subunit 4)
- GABRQ (gamma-aminobutyric acid type A receptor subunit theta)
- GAD1 (glutamate decarboxylase 1)
- GRIK3 (glutamate ionotropic receptor kainate type subunit 3)
- GRM5 (glutamate metabotropic receptor 5)
- SLC6A13 (solute carrier family 6 member 13)
- GRM6 (glutamate metabotropic receptor 6)
- NPTN (neuroplastin)
- GABRA1 (gamma-aminobutyric acid type A receptor subunit alpha1)
- SLC6A12 (solute carrier family 6 member 12)
- CREBBP (CREB binding lysine acetyltransferase)
- GAPDH (glyceraldehyde-3-phosphate dehydrogenase)
- ZFYVE27 (zinc finger FYVE-type containing 27)
- GABRP (gamma-aminobutyric acid type A receptor subunit pi)
- SLC6A11 (solute carrier family 6 member 11)
- SDCBP (syndecan binding protein)
- ERBB4 (erb-b2 receptor tyrosine kinase 4)
- GABRA4 (gamma-aminobutyric acid type A receptor subunit alpha4)
- GABRB3 (gamma-aminobutyric acid type A receptor subunit beta3)
- MBD5 (methyl-CpG binding domain protein 5)
- GRIK4 (glutamate ionotropic receptor kainate type subunit 4)
- GRIK2 (glutamate ionotropic receptor kainate type subunit 2)
- AP2A1 (adaptor related protein complex 2 subunit alpha 1)
- GLUL (glutamate-ammonia ligase)
- GRIN2A (glutamate ionotropic receptor NMDA type subunit 2A)
- CRTC1 (CREB regulated transcription coactivator 1)
- GABRB2 (gamma-aminobutyric acid type A receptor subunit beta2)
- SNX14 (sorting nexin 14)
- GRIN1 (glutamate ionotropic receptor NMDA type subunit 1)
- DLGAP3 (DLG associated protein 3)
- CACNG8 (calcium voltage-gated channel auxiliary subunit gamma 8)
- P4HB (prolyl 4-hydroxylase subunit beta)
- HDAC10 (histone deacetylase 10)
- CACNG2 (calcium voltage-gated channel auxiliary subunit gamma 2)
- GRIA3 (glutamate ionotropic receptor AMPA type subunit 3)
- PPP2CA (protein phosphatase 2 catalytic subunit alpha)
- ATAD1 (ATPase family AAA domain containing 1)
- UBQLN4 (ubiquilin 4)
- PRKCA (protein kinase C alpha)
- SUMO1 (small ubiquitin like modifier 1)
- SLC1A6 (solute carrier family 1 member 6)
- NRXN3 (neurexin 3)
- GRM3 (glutamate metabotropic receptor 3)
- GRM8 (glutamate metabotropic receptor 8)
- GABRG2 (gamma-aminobutyric acid type A receptor subunit gamma2)
- STIM1 (stromal interaction molecule 1)
- AP2A2 (adaptor related protein complex 2 subunit alpha 2)
- GRIN2C (glutamate ionotropic receptor NMDA type subunit 2C)
- CAMK2A (calcium/calmodulin dependent protein kinase II alpha)
- HOMER1 (homer scaffold protein 1)
- DLG4 (discs large MAGUK scaffold protein 4)
- MAPK1 (mitogen-activated protein kinase 1)
- C1QL2 (complement C1q like 2)
- ABAT (4-aminobutyrate aminotransferase)
- SLC6A8 (solute carrier family 6 member 8)
- SLC1A2 (solute carrier family 1 member 2)
- SH3GL2 (SH3 domain containing GRB2 like 2, endophilin A1)
- GRIN3B (glutamate ionotropic receptor NMDA type subunit 3B)
- ADARB1 (adenosine deaminase RNA specific B1)
- GABRA6 (gamma-aminobutyric acid type A receptor subunit alpha6)
- FFAR1 (free fatty acid receptor 1)
- GLS2 (glutaminase 2)
- GNAQ (G protein subunit alpha q)
- GRIA2 (glutamate ionotropic receptor AMPA type subunit 2)
- NWD1 (NACHT and WD repeat domain containing 1)
- GRM7 (glutamate metabotropic receptor 7)
- KIF5C (kinesin family member 5C)
- GABRR3 (gamma-aminobutyric acid type A receptor subunit rho3)
- PDIA2 (protein disulfide isomerase family A member 2)
